# M1 macrophage, Bone marrow, Oral Squamous Cell Carcinoma

Organism: Mus musculus
Source: CellMarker 2.0
Tissue: Bone marrow
Condition: Oral Squamous Cell Carcinoma

Marker genes (3):
- Ido1 (indoleamine 2,3-dioxygenase 1): experiment (PMID 31987921)
- Ccl7 (C-C motif chemokine ligand 7): experiment (PMID 31987921)
- Nos2 (nitric oxide synthase 2, inducible): reported as iNOS; experiment (PMID 31987921)

Cell Ontology: CL:0000863
Papers: Mitochondrial oxidative stress by Lon-PYCR1 maintains an immunosuppressive tumor microenvironment that promotes cancer progression and metastasis. Cancer letters 2020 (PMID 31987921)
